Organism: Homo sapiens
Source: miEAA, miRWalk GO mature

microRNAs (40):
hsa-let-7b-5p, hsa-let-7c, hsa-let-7c-5p, hsa-let-7d-5p, hsa-miR-1-3p, hsa-miR-101-3p, hsa-miR-1180-3p, hsa-miR-124-3p, hsa-miR-128-3p, hsa-miR-130a-3p, hsa-miR-130b-3p, hsa-miR-132-3p, hsa-miR-140-5p, hsa-miR-142-3p, hsa-miR-148a-3p, hsa-miR-185-5p, hsa-miR-186-5p, hsa-miR-192-5p, hsa-miR-193b-3p, hsa-miR-197-3p, hsa-miR-199b-5p, hsa-miR-19b-3p, hsa-miR-204-5p, hsa-miR-212-3p, hsa-miR-215-5p,
hsa-miR-222-3p, hsa-miR-23a-3p, hsa-miR-26a-5p, hsa-miR-26b-5p, hsa-miR-296-3p, hsa-miR-324-3p, hsa-miR-324-5p, hsa-miR-335-5p, hsa-miR-484, hsa-miR-524-5p, hsa-miR-562, hsa-miR-615-3p, hsa-miR-744-5p, hsa-miR-92a-3p, hsa-miR-98-5p

microRNA set: GO0060037 pharyngeal system development
